Organism: Homo sapiens
Source: Orphanet rare diseases and associated genes

Associated genes (3):
- GNAS (GNAS complex locus): disease-causing somatic mutation(s), PMID:12727968
- ARMC5 (armadillo repeat containing 5): disease-causing germline mutation(s), PMID:24283224
- KDM1A (lysine demethylase 1A): modifying germline mutation, PMID:34906447

Disease: Cushing syndrome due to bilateral macronodular adrenocortical disease
A rare adrenal Cushing syndrome characterized by bilateral benign adrenal macronodules (>1 cm) that potentially produce autonomously variable levels of cortisol excess. Although in most cases are ACTH-independent, non-suppressed ACTH levels have been described.
Identifier: ORPHA:189427
Parent terms: is a Rare genetic adrenal disease; is a Rare male infertility due to adrenal disorder of genetic origin; is a Adrenal Cushing syndrome; is a Rare male infertility due to adrenal disorder
